Organism: Homo sapiens
Source: Enrichr library Rummagene kinases
Set type: gene sets mined from supplementary tables of open-access papers
Resource: https://rummagene.com/

Genes (52):
- ABHD11 (abhydrolase domain containing 11)
- ASL (argininosuccinate lyase)
- AUTS2 (activator of transcription and developmental regulator AUTS2)
- BAZ1B (bromodomain adjacent to zinc finger domain 1B)
- BCL7B (BAF chromatin remodeling complex subunit BCL7B)
- BUD23 (BUD23 rRNA methyltransferase and ribosome maturation factor)
- CALN1 (calneuron 1)
- CASTOR2 (cytosolic arginine sensor for mTORC1 subunit 2)
- CASTOR3P (CASTOR family member 3, pseudogene)
- CLDN3 (claudin 3)
- CLDN4 (claudin 4)
- CLIP2 (CAP-Gly domain containing linker protein 2)
- CRCP (CGRP receptor component)
- DNAJC30 (DnaJ heat shock protein family (Hsp40) member C30)
- EIF4H (eukaryotic translation initiation factor 4H)
- ELN (elastin)
- FKBP6 (FKBP prolyl isomerase family member 6 (inactive))
- FZD9 (frizzled class receptor 9)
- GALNT17 (polypeptide N-acetylgalactosaminyltransferase 17)
- GTF2I (general transcription factor IIi)
- GTF2IRD1 (GTF2I repeat domain containing 1)
- GTF2IRD2 (GTF2I repeat domain containing 2)
- GTF2IRD2B (GTF2I repeat domain containing 2B)
- GUSB (glucuronidase beta)
- KCTD7 (potassium channel tetramerization domain containing 7)
- LAT2 (linker for activation of T cells family member 2)
- LIMK1 (LIM domain kinase 1)
- METTL27 (methyltransferase like 27)
- MLXIPL (MLX interacting protein like)
- NCF1 (neutrophil cytosolic factor 1)
- NCF1B (neutrophil cytosolic factor 1B (pseudogene))
- NCF1C (neutrophil cytosolic factor 1C (pseudogene))
- NSUN5 (NOP2/Sun RNA methyltransferase 5)
- NSUN5P2 (NSUN5 pseudogene 2)
- POM121 (POM121 transmembrane nucleoporin)
- POM121B (POM121 transmembrane nucleoporin B (pseudogene))
- POM121C (POM121 transmembrane nucleoporin C)
- RABGEF1 (RAB guanine nucleotide exchange factor 1)
- RCC1L (RCC1 like)
- RFC2 (replication factor C subunit 2)
- SBDS (SBDS ribosome maturation factor)
- SPDYE4 (speedy/RINGO cell cycle regulator family member E4)
- STX1A (syntaxin 1A)
- TBL2 (transducin beta like 2)
- TMEM248 (transmembrane protein 248)
- TMEM270 (transmembrane protein 270)
- TPST1 (tyrosylprotein sulfotransferase 1)
- TRIM50 (tripartite motif containing 50)
- TYW1 (tRNA-yW synthesizing protein 1 homolog)
- TYW1B (tRNA-yW synthesizing protein 1 homolog B)
- VKORC1L1 (vitamin K epoxide reductase complex subunit 1L1)
- VPS37D (VPS37D subunit of ESCRT-I)

Set: PMC5189935-pmed.1002201.s013.xlsx-HR-HER2- Deletion-7Q11 21 ERBB2
Study: PMC5189935
